# Capmesenchyme, Kidney

Organism: Homo sapiens
Source: singleCellBase
Tissue: Kidney

Markers, PMID 30093597 (4):
- CITED1 (Cbp/p300 interacting transactivator with ED-rich tail 1)
- PAX2 (paired box 2)
- SIX1 (SIX homeobox 1)
- SIX2 (SIX homeobox 2)

Papers: Single-cell transcriptomes from Human kidneys reveal the cellular identity of renal tumors
